microRNA set: adenylate cyclase activator activity (GO:0010856)
Species: Mus musculus
Database: miEAA, GO Annotations indirect mature

microRNAs (7):
mmu-miR-344d-3p, mmu-miR-3470a, mmu-miR-1a-3p, mmu-miR-34b-5p, mmu-miR-15a-5p, mmu-miR-344e-3p, mmu-miR-410-3p
